Gene set: glanders
Species: Homo sapiens
Database: Harmonizome dataset DISEASES Text-mining Gene-Disease Association Evidence Scores
Description: A primary bacterial infectious disease that results_in septicemic infection, has_material_basis_in Burkholderia mallei, which is transmitted_by contact with tissues or body fluids of infected animals, or through mucosal surfaces such as the eyes and nose. The infection has_symptom fever, has_symptom chills, has_symptom sweating, has_symptom muscle aches, has_symptom chest pain, has_symptom muscle tightness, has_symptom headache, has_symptom mucopurulent nasal discharge, and has_symptom nodular lesions in the lungs. (Human Disease Ontology, DOID_13444)
Set type: disease
Association: gene-disease associations from automated text-mining of biomedical literature
Measurement: association by text-mining

Genes (16):
PASK, LRRC25, STK39, LRP5, CELA3B, WARS1, TLR5, ERAS, LYZ, TLR4, NELFCD, DHFR, MYD88, HSPD1, IL2, TAC1
